microRNA set: Dock9
Species: Mus musculus
Database: miEAA, miRTarBase mature

microRNAs (3):
- mmu-miR-34b-5p
- mmu-miR-9-5p
- mmu-miR-340-5p
